Organism: Homo sapiens
Source: Harmonizome dataset Pathway Commons Protein-Protein Interactions
Set type: interacting protein
Association: protein-protein associations from low-throughput or high-throughput protein-protein interaction data
Measurement: association by data aggregation

Genes (9):
- PIK3R1 (phosphoinositide-3-kinase regulatory subunit 1)
- MICB (MHC class I polypeptide-related sequence B)
- ELAVL1 (ELAV like RNA binding protein 1)
- ULBP2 (UL16 binding protein 2)
- ULBP1 (UL16 binding protein 1)
- KLRK1 (killer cell lectin like receptor K1)
- SPOP (speckle type BTB/POZ protein)
- ULBP3 (UL16 binding protein 3)
- UBC (ubiquitin C)

Gene set: HCST
hematopoietic cell signal transducer. This gene encodes a transmembrane signaling adaptor that contains a YxxM motif in its cytoplasmic domain. The encoded protein may form part of the immune recognition receptor complex with the C-type lectin-like receptor NKG2D. As part of this receptor complex, this protein may activate phosphatidylinositol 3-kinase dependent signaling pathways through its intracytoplasmic YxxM motif. This receptor complex may have a role in cell survival and proliferation by activation of NK and T cell responses. Alternative splicing results in two transcript variants encoding different isoforms. [provided by RefSeq, Jul 2008] (NCBI Entrez Gene Database, 10870)
Link: http://www.ncbi.nlm.nih.gov/gene/10870
